Organism: Homo sapiens
Source: miEAA, miRPathDB GO Biological process mature

microRNAs (4):
- hsa-miR-6881-5p
- hsa-miR-448
- hsa-miR-27a-3p
- hsa-miR-331-3p

microRNA set: regulation of actin filament polymerization
